Organism: Mus musculus
Source: MSigDB 2026.2.Mm, GO biological process

Members (9):
- Derl2 (Der1-like domain family, member 2)
- Derl3 (Der1-like domain family, member 3)
- Erlec1 (endoplasmic reticulum lectin 1)
- Os9 (amplified in osteosarcoma)
- Svip (small VCP/p97-interacting protein)
- Ubac2 (ubiquitin associated domain containing 2)
- Ube2g2 (ubiquitin-conjugating enzyme E2G 2)
- Ube2j1 (ubiquitin-conjugating enzyme E2J 1)
- Yod1 (YOD1 deubiquitinase)

Gene list: GOBP_NEGATIVE_REGULATION_OF_RETROGRADE_PROTEIN_TRANSPORT_ER_TO_CYTOSOL
negative regulation of retrograde protein transport, ER to cytosol
Exact source: GO:1904153
